Organism: Homo sapiens
Source: ChEA3 tissue library, circulatory
Content: genes co-expressed with the factor in samples of this tissue

Co-expressed genes (300):
AC002400.1, NEXMIF, RP11-157K17.5, CTD-2010I16.1, RP11-539G18.1, ADAM32, MARK2P8, AC092881.1, RP5-1042K10.12, KCNJ13, RP1-168P16.3, KRR1P1, RP11-747H7.1, METTL21AP1, AKR1D1P1, RP11-393I2.2, RP11-344N10.4, ELL2, RP11-225N10.3, AK3P5, AC063976.7, NME1P1, GPRIN3, SLC5A3, AP000769.1,
ABCC6, TLR2, KLRD1, PALM2AKAP2, GTF2IP7, SFMBT2, KLF9, RP11-3K24.3, B4GALNT2, MTND4P19, KIAA1958, TAF9B, ATP8A2P2, SLC16A10, TIMM9P2, GRIK1, COX6CP17, AACSP1, DOCK8-AS1, ZNRF2, RP11-17G11.1, RP11-188C12.2, MS4A3, SH2D6, TET2,
MAP3K2, PCNX1, ADGRG3, BAGE2, TLL2, GCSAML, GLB1L3, RP11-568G11.4, GLULP5, OR7A19P, SLC35G5, SLC2A3, C9orf72, SLC36A4, LPP, GTF3AP2, OMG, RP5-1063M23.3, CFL1P1, RP11-1060J15.3, NTRK3, HILPDA, IFNW1, RPL23AP23, AC027612.3,
RP11-423E7.1, SYN3, LRRTM2, RP11-484L7.2, RAB21, EBLN2, U51561.1, AFF4, BTBD18, POU2F1, BNIP3P39, PTTG1P1, SZT2, IL1RAP, RP11-114M5.1, NUFIP2, KDM7A, SLC25A36, ACSM2A, REL, ACSM6, RP11-397P13.6, PDE6A, CELA3B, RP1-229K20.9,
EFCAB5, RP5-1049G16.4, RP11-453N18.1, HEMGN, DGKD, CDY4P, GNA13, HSPE1P13, PKHD1, GYPA, ATP5PDP4, PATE4, CRISP3, SPDYE5, CTD-2554C21.2, RBM44, AGFG1, HECA, ELL2P1, GPCPD1, AC073333.1, ADGB, TKTL1, BRD7P4, DEFA1,
ZNF415P1, RP1-21O18.3, IGFL2, RPS20P22, SERPINA10, MUC20, DGKH, GPR155, PCDHA4, RDH16, EIF4EP1, CD180, ASB4, ANGPTL3, OLA1P3, OTULIN, SDCBPP1, UBXN2B, LHFPL5, OCLN, PROK2, PRRG4, RP11-120K18.3, BCL6, SAMD8,
RP11-275F13.3, BMS1P17, RGMA, UGT1A7, CLMN, S100A12, MCL1, TAF9BP1, MTCYBP2, ZNF154, AAK1, GOLGA2P5, TRGJP2, SNRPEP9, RP1-37M3.8, ZNF814, RP11-437B10.1, SMG1, SLC11A1, ATXN7, RICTOR, CYB5R4, TET1, NFAT5, SPATA6L,
DMXL2, RP11-317F20.2, RP11-397P13.7, IGFL4, ZNF431, C4BPB, NXNL2, BACH1, ZBTB25, PIGA, IGLV1-36, WDR26, BRWD1, RP11-646I6.3, NPAP1, AC005105.2, ZNF750, DDHD1, CCDC83, PIKFYVE, OR2R1P, CDKL5, CXCR1, PDK1, CYB5R5,
C2orf81, CH17-262H11.1, CSPG4P12, DYNAP, HYCC2, ATG12P2, NAMPT, AP3B2, RP11-455G16.1, DELEC1, RP3-449O17.1, VPS26BP1, TRAPPC3L, AKR1B15, KLRC4-KLRK1, VNN3P, REDIC1, TPH2, DNHD1, CIMIP5, ADGRL3, TMEM14EP, CTD-2311M21.2, FAM47E, ZMYM2,
ZNF529, GPR18, CCDC148, FAM135B, IGLV5-45, PPTC7, GRIA1, RP11-44F14.1, CYSLTR2, ATP10B, NUP58, MYSM1, UGT1A1, SCART1, RP3-509L4.3, IGHV6-1, CHP2, AGO2, TMC2, ZEB2, APOL4, KMT2C, ANKLE1, SULT1C5P, IGHV3-30,
RP11-226E21.4, AMZ1, ERVW-1, SLC6A20, EGLN3, TACR2, RNF115, TMEM236, ZNF839P1, ADCY2, EPPIN, OPRM1, RP11-9J18.1, SRSF12, CTD-3088G3.8, RBMS1, MARCHF1, IYD, GADL1, ZNF445, RP11-153M7.3, MACROH2A1, NPIPB9, ANKRD20A19P, TAS2R64P,
CD38, TMEM229B, CCDC30, POC1B, HBB, ZNF233, FGL2, RPL35AP32, USP37, GALR1, OLFM4, MKLN1, LRRFIP1, GABRR3, NEU3, CCDC125, AC011242.5, RP1-223H12.5, CTB-113I20.1, LRCH3, DEFA3, GARNL3, AP002962.1, NR2C2, CYP46A1

Transcription factor: ZNF442 (zinc finger protein 442)
